S100A16
Homo sapiens, miEAA, NPInter mature

microRNAs (8):
- hsa-miR-2355-5p
- hsa-miR-552-3p
- hsa-miR-921
- hsa-miR-296-3p
- hsa-miR-1324
- hsa-miR-125a-3p
- hsa-miR-4310
- hsa-miR-873-5p
